tRNA (cytidine(32)-2'-O-ribose)-methyltransferase activity
Candida albicans SC5314, Gene Ontology annotations

Catalysis of the reaction: cytidine(32) in tRNA + S-adenosyl-L-methionine = 2'-O-methylcytidine(32) in tRNA + S-adenosyl-L-homocysteine + H+.

Identifier: GO:0106339
Synonyms: tRNA (cytidine 32-2'-O)-methyltransferase activity; tRNA (cytidine(32)-2'-O)-methyltransferase activity
Parent terms: is a tRNA (cytidine) methyltransferase activity
Aspect: molecular function
Evidence codes: IEA electronic annotation

Genes annotated directly (1):
- CAALFM_C307400WA (tRNA methyltransferase): enables, IEA
